microRNA set: Liver fibrosis
Species: Homo sapiens
Database: miEAA, MNDR precursor

microRNAs (2):
- hsa-mir-29b-1
- hsa-mir-33a
